# TORC2 signaling

Organism: Nakaseomyces glabratus CBS 138
Source: Gene Ontology annotations
Aspect: biological process
Evidence codes: IEA electronic annotation

A series of intracellular molecular signals mediated by TORC2; TOR (rapamycin-insensitive companion of TOR) in complex with at least Rictor (regulatory-associated protein of TOR), or orthologs of, and other signaling components.

Genes annotated directly (1):
- CAGL0I04950g: acts upstream of or within, IEA

Identifier: GO:0038203
Synonyms: TORC2 signal transduction
Parent terms: is a TOR signaling
